# GO0007009 plasma membrane organization

Organism: Mus musculus
Source: miEAA, miRWalk GO mature

microRNAs (11):
- mmu-miR-340-5p
- mmu-miR-34b-5p
- mmu-miR-223-3p
- mmu-miR-758-3p
- mmu-miR-9-5p
- mmu-miR-425-5p
- mmu-miR-362-5p
- mmu-miR-181a-5p
- mmu-miR-24-3p
- mmu-miR-15a-5p
- mmu-miR-297a-5p
